Tcf3 (transcription factor 3)
Mus musculus, TransmiR v3, literature

Activated microRNAs (2):
- mmu-mir-451: PMID 21464222
- mmu-mir-709: PMID 21464222

Repressed microRNAs (20):
- mmu-mir-302a: PMID 18692474, 24040406
- mmu-mir-9-2: PMID 18692474
- mmu-mir-302d: PMID 18692474, 24040406
- mmu-mir-295: PMID 18692474
- mmu-mir-291b: PMID 18692474
- mmu-mir-302c: PMID 18692474, 24040406
- mmu-mir-294: PMID 18692474
- mmu-mir-20b: PMID 18692474
- mmu-mir-290b: PMID 18692474
- mmu-mir-292a: PMID 18692474
- mmu-mir-367: PMID 24040406, 18692474
- mmu-mir-19b-2: feedback loop; PMID 18692474
- mmu-mir-92a-2: PMID 18692474
- mmu-mir-106a: PMID 18692474
- mmu-mir-363: PMID 18692474
- mmu-mir-291a: PMID 18692474
- mmu-mir-290a: PMID 18692474
- mmu-mir-293: PMID 18692474
- mmu-mir-292b: PMID 18692474
- mmu-mir-302b: PMID 18692474, 24040406
